Organism: Homo sapiens
Source: Enrichr library Jensen COMPARTMENTS
Set type: proteins located in a subcellular compartment
Resource: http://compartments.jensenlab.org/

Genes (149):
KRT20, TNFRSF11B, ACP2, SERPINB5, NAGA, SNORD50A, DPAGT1, APEH, XPR1, CD40LG, DLEU2, HLA-DPA1, CTSL, GGT5, OGA, SLC45A3, DECR1, IGF2R, SPRR1B, AMY2A, CTSH, ACP1, AFP, CBY2, ACP6,
CD19, CALCA, PITPNM1, BCL2, UMOD, USP36, ACE, COMMD6, LAMP1, GCG, LYZ, SLC25A18, IER3IP1, BPIFA1, HNRNPH3, SKAP2, TF, AMY1C, PRTN3, UGP2, BLM, RAB11B, KNL1, LPIN3, CAT,
PTPMT1, CD68, WDR76, MGAM, CTSS, AMY1A, PLB1, SEC61A1, GPS1, ALB, TNFSF11, AMY1B, ITGAM, CPQ, BEX3, SERPINA1, WDR11, ISYNA1, ALPP, MINPP1, GBA1, ALPI, GLB1, SYTL1, CTSC,
ACP3, HS6ST1, SERTAD3, SMDT1, ACIN1, APOE, GUSB, NGF, EDA, PVR, ARSB, CTSD, GAA, CTSB, ZBP1, INS, ALPL, GALE, SERPINA3, KLK3, GAPDH, CEACAM5, PTH, NDUFAB1, EDAR,
TAT, ITGAX, ACP4, RBP3, XK, RNASET2, OAT, AOPEP, RAB6A, CSNK2B, KRT7, LAMP2, HEBP1, PATZ1, CDX2, DOLK, SPOCK1, WDTC1, ATP6AP1, SEC62, ACP5, ROR2, G6PC1, DPP7, LPO,
LDHC, CTDNEP1, CD22, ITGA2B, PMM1, IL18RAP, HECA, PPAT, ACER3, TG, AASDHPPT, CXXC5, CENPV, REN, CRNN, SAMHD1, GJB6, HHEX, CD33, ENGASE, M6PR, ZBTB20, CRYGB, SUDS3

Gene list: Acid phosphatase complex
